Deep caries
Homo sapiens, DisGeNET, all sources

UMLS: C0333523
Class: Disease or Syndrome

Score below 0.1, mostly text-mined (7):
CRP EREG HSPA1L HSPA6 IL1B TBX21 ZFTRAF1
